Organism: Rattus norvegicus
Source: Rat Genome Database disease ontology annotations
Evidence codes: ISO sequence orthology; ISS sequence or structural similarity

Genes annotated directly (1):
- Abca1 (ATP binding cassette subfamily A member 1): ISO from OMIM; ISO from CTD PMID:10431236; ISO from ClinVar PMID:10431236; 5 more

Disease: Tangier disease
A hypolipoproteinemia that is characterized by markedly reduced levels of plasma high density lipoproteins resulting in tissue accumulation of cholesterol esters and that has material basis in homozygous or compound heterozygous mutation in the ABCA1 gene on chromosome 9q31.
Identifier: DOID:1388
Synonyms: A-alphalipoprotein neuropathies; A-alphalipoprotein Neuropathy; Alpha High Density Lipoprotein Deficiency Disease; analphalipoproteinemia; Analphalipoproteinemias; Cholesterol Thesaurismoses
Parent terms: is a polyneuropathy; is a Hypoalphalipoproteinemias
